# RCOR1 (REST corepressor 1) (part 3 of 4)

Organism: Homo sapiens
Source: TFLink, small- and large-scale evidence

Targets, continued:
MGST3, SMIM29, RNF216, SYT11, RPL32, POLR3E, ALMS1, ERMN, HELQ, ZNF74, ST6GALNAC6, CYP4B1, KDM4C, PADI2, IDH3A, PRKAA2, FMO1, EIF5B, EPAS1, HMGXB4, MAD1L1, SYVN1, SAMD4A, BORCS7-ASMT, SEC63,
ST6GALNAC4, LYSMD1, CARD19, ZNF195, GLRX5, ABHD12, MDH1B, DSCR4, CADPS, SLX4, FBXO25, SOX11, SLC35G1, FBXO11, CLRN2, SMIM15, ABCC12, MIF4GD, FBXO24, FBXL17, RNASE11, SEL1L, PSMG3, PHF23, MTX1,
LRP5, ROMO1, FAM3C, SAT2, CRK, NWD1, CDC42SE1, TTC4, HES4, OPN5, CH25H, AKAP1, H2BC18, CSRNP1, EMX2, CHRM1, SMCHD1, ITGA6, ADAP1, NAA80, TF, NOL9, ATP6V0D1, UBTD1, GP9,
PRDM1, TMED10, MLEC, CHMP1A, TSNAXIP1, NDUFA11, APTX, SLIRP-OT1, POLR3H, LUC7L, OTOA, RIT1, C1QL3, BCAS1, E2F8, HSD17B12, FRMD6, UXS1, AQP11, TMEM100, PIGZ, CPSF1, UFC1, CKAP2L, GPX8,
ACBD7, CEP104, GSS, INSRR, TTF2, LEPROT, RPL12, FLT3, DUSP28, SHC4, CD99L2, FAM221B, MLYCD, TOM1L1, MAP3K7, PSMB9, IPO4, STX4, DSE, DEGS2, NDUFB10, UBL7, NRP2, GRIN3B, DEGS1,
ANTXR1, IKZF4, MEPE, ST13, TIMP1, RINL, PI4KA, DDIAS, PDAP1, TOPBP1, RPUSD2, B3GNT3, YDJC, GJC3, DAPK3, GNA13, C5orf15, CFAP119, CDKL4, EDEM1, POFUT1, SLC22A14, FANCM, AASDHPPT, HBM,
HES7, MMP17, DPM2, C8orf58, DISP1, ODF2, ERH, IL1RAPL2, CD33, ZNF8, EML5, TLCD3A, TNS1, RPS26, UNC50, NAP1L2, PPP1R16B, PGM1, POP4, ICAM5, SLC47A2, ESRP2, PDE12, DDX6, GLIPR1L2,
MNS1, IL12B, MZF1, TOMM22, SERTAD1, STX7, CERS3, ALG8, ADGRG5, DOP1B, CATSPER4, TAFA3, ARHGAP33, NAA20, OSBPL8, ZNF521, APBA3, ENTREP3, AKAP10, USP33, NPC1, CMTM3, BBS5, OCC1, MRPL57,
ESS2, B4GALT1, AKNA, IMP4, PCK1, TPX2, MARCHF4, RBM39, TMEM54, DLX3, TASP1, MYO1D, HAS3, HSD17B10, LPIN2, ANKLE2, PPP2R2C, ZNF860, STON2, CCDC149, ITPRID2, CCDC97, OXA1L, ASB13, EPHA7,
TMEM129, KIAA0232, PLK4, TMEM260, ELP5, ZFYVE27, C12orf60, POP1, NUDT8, COA8, H2AC12, ZNF436, HELZ, FMO5, CAP1, SETDB1, CAV2, NOSIP, GFOD2, PRDM6, NAXE, SLAIN2, MDC1, GPRC5A, SOAT1,
PTS, SMPD4, FBXO45, PLCD4, PRDM13, CLCN6, DDX4, TINCR, ASIC3, PARP10, MACO1, ACSL3, SPIN2B, ZMAT3, NEURL2, HOXA3, RNF182, CEP55, PRIM1, ELF4, CBFA2T2, TMC1, ANKRD34A, PDE4DIP, LRRC43,
ADHFE1, TTC3, ATP6V1G2-DDX39B, MAPK9, MIIP, RNF150, RPL7L1, RIPK1, MED24, ARL10, ZNF383, KLHL12, SDHC, ETV2, TRAJ50, EI24, ZNF395, COQ6, ZNF607, PMP22, NOMO3, BIRC2, MANEA, TUBB2A, GPR132,
VSX2, PPM1D, SEPTIN9, RANBP6, C8orf76, CCDC9B, ZNF264, ADAMTS2, RPS6KA4, MTCL2, CENPL, TESMIN, ZUP1, NFKB2, ATP9B, GPRASP1, ODAD1, EPHA4, LIN37, HCFC1, KCTD3, ZNF335, TBC1D10A, GPR68, GNB1L,
SENP5, GTF2F1, UACA, CSNK1G2, MIS12, SLC16A13, SYT17, ATAD2, MRPL11, RGL1, TIA1, GAS2L2, ADGRB2, PRRT3, MPHOSPH9, CARMIL1, BRK1, SGK2, RAPGEF1, AFAP1, MUC7, TMEM243, RALY, MEX3D, SLC37A1,
NLGN1, SLC15A1, HSDL2, GRIK2, ZHX3, METTL2B, SDK1, MYCBPAP, NUBP1, UBN2, EWSR1, PSMB2, KIF27, CALML4, YRDC, NR3C1, BLOC1S5, EMP1, PDCD5, KRT6A, PIMREG, LONP1, CPPED1, PRPH, USP25,
CRYGS, TBC1D13, SLC19A1, ARPC5L, GPR183, TSHR, DPT, ZMYND19, LCA5, TDRKH, ZNF670-ZNF695, IQCC, ANKS1A, PCDHGB7, SAMD14, TFPT, TUSC1, ELOVL4, TMEM165, TMPRSS4, STARD5, SLC39A10, HMGCS1, BRIP1, APC2,
TADA3, MAP1LC3B2, NCS1, ZSWIM6, TMC6, CFAP184, PTPN13, FTSJ1, ANKFY1, KMT2E, ZNF583, NONO, CABP1, FIBIN, DISP2, SPACDR, ATP5MJ, STUB1, GSKIP, NMNAT1, CD14, ITM2B, LRRC14, TTLL1, RRP15,
ODR4, FBXO47, MRPS16, PLD3, H1-5, KPNA4, PCYOX1, EFR3B, ATPSCKMT, KNTC1, ZNF845, RBPJ, PACSIN2, TMEM53, PLPPR2, NKAIN4, VASN, SORBS3, ZNF829, TMBIM6, GTF2H1, AVPR2, TCERG1, ATP5MF-PTCD1, IQGAP2,
HMCN1, ARHGAP31, EED, FILIP1L, UBE2T, NCOA2, LIFR, ACLY, BLM, GFRA3, NRAP, JAK3, POLR3B, CLINT1, MST1R, TOM1, LNX2, PSMF1, ZC4H2, TOP6BL, DPM1, TIPE1, USP3, CAD, ARPC1B,
TMEM98, MKRN2, ADGRG2, CLEC2A, TBC1D2B, DGKZ, HARBI1, VSNL1, SGO2, OIP5, NCR3LG1, BLOC1S2, KTN1, RERGL, PKD1, YME1L1, CILP2, RAB39B, LRRC37B, SLC19A3, C1QTNF5, INAFM2, CXXC4, IZUMO1, SLC45A2,
DHX58, TRIB2, PPP2R1B, ICA1L, CDYL, GNG4, MAP3K20, PRDM11, GPI, SNCG, USP10, TNNI2, ARHGEF3, LYRM4, RHOG, CDC37, CCDC92, PIAS2, OSBPL10, COBL, C4orf36, ATP5MF, TGOLN2, PLSCR1, CSNK2A1,
CNTN1, PHLDA2, PLAUR, ARHGAP44, NIPAL2, MITF, FDXR, INTS10, SSR3, MAPRE3, DDX27, ALOX5AP, ZC3H3, ICMT, GADD45GIP1, XPO5, CDK13, RNF130, CC2D2B, DGKI, FAF1, RIOK2, RIIAD1, COG1, F11R,
RABEP2, CD209, SOCS5, FOXP2, SLC2A11, ARL2-SNX15, PLOD3, NPR2, SPESP1, PTTG1IP, PIGF, CEP170, CAMLG, H2BC13, ELAPOR2, TUBA1B, PNRC2, SEMA3C, DHX32, SPEG, SRC, IGDCC3, DEFB1, MCTS1, ZNF768,
PLEKHF1, TMEM60, GMDS, TRBV13, RAP2A, SEMA3D, CARD16, KIF20B, PALM2AKAP2, TBC1D10B, MSRA, TBC1D12, GID4, GLE1, CCDC25, ARHGEF16, TMOD2, LPCAT1, CYB5B, MAP3K12, TMSB10, MLLT6, ARFGAP1, LLGL1, SGTB,
DRAM2, CNTNAP5, LYAR, PPP1R3B, ADAR, TMPRSS9, ZNF26, RBIS, RMDN1, GLOD5, CEP57, CNR2, UIMC1, EIF4EBP1, EIF1AD, ZZZ3, SUCNR1, C6orf141, RARA, RASL10B, EPHB4, GRM1, SZT2, TMEM150A, TRIM41,
FIGN, ACTN4, TNRC6A, CMTR1, FLCN, ZKSCAN2, RBM15, POLR2H, AGBL5, DPF3, CFAP61, CYTH3, ABCA3, NCAN, RPS27L, CSKMT, RIC8A, EXOC1, DHX8, CMC4, MAEL, MED18, CHRNA5, SH3RF1, VWA5B2,
SFT2D1, APC, USP5, MAGI3, STX8, FLNC, UPF2, THAP11, ANKHD1, LRFN5, OTUB1, MARCKS, SYNE1, FKBP14, CELF3, DCPS, SLC66A1, CSNK2A2, NFS1, CFAP53, CDIP1, MESP1, NODAL, SEMA4A, SMIM8,
CEND1, MTCH1, FBXO27, PPP1R15B, TLE1, CCDC57, FH, ZBED8, ZNF708, UTP4, AKT2, NIF3L1, MANSC4, EEF1E1-BLOC1S5, EFNA3, PINK1, USF1, PIGQ, GOLGA7, KCTD9, IRF1, KIF7, CAPN10, NRDE2, ZHX1,
CFAP97D2, EDN1, GAP43, TSPAN13, ACACA, UBE2N, OCSTAMP, DET1, ZFP64, KRTAP5-10, LPAR1, PCMTD1, HMGN4, WDHD1, THADA, TBPL1, HAUS4, DRC3, CCDC51, GFPT1, AMFR, CCDC22, RBM23, PKIB, LCNL1,
OGFOD2, ZCCHC8, TMEM132A, NKX3-1, SLC46A1, MIPEP, TRAV3, MYL5, SAMD4B, ZNF525, R3HDM4, COL4A5, PEX7, KLK11, MROH6, PAFAH1B2, DNAJB1, PA2G4, COMP, ZBTB40, MYL6B, PLCL1, USP15, WDR93, BCL7B,
ANTKMT, USP43, SIX2, MBNL1, IFI30, COX5A, MBOAT4, CERS1, COPS5, POU2F2, TMEM187, TNFSF10, GAN, PITHD1, RTRAF, YPEL4, SF3B5, PCDHGA11, DKK1, CUTA, RORA, STEAP1B, KRTCAP2, RNF40, ERCC8,
PPP1R3D, PPP1R18, FBRSL1, DDX18, TRAF3IP2, KCNV1, IVD, TM2D2, WASHC2C, GHITM, ACBD4, SACK1H, HELZ2, PLS3, GLRB, NDUFB1, EIF4ENIF1, NAGK, SLC23A3, GFI1, C2CD4B, EPB41L4A, EEF1B2, CTNNAL1, TRIM46,
HSPB8, ARRDC3, SRSF1, NT5DC1, ZNF57, PAQR3, DGKQ, CLNK, PYCR1, ITGA1, USP7, ELMO2, MEIS1, CDV3, NET1, NAA11, TRMT10B, FZD10, DHX34, RICTOR, EMG1, MEF2C, SLC12A6, C5, SF1,
GALNT15, KCNK5, CWC25, TMEM107, EIF4G2, SEC61A1, CACYBP, TRNAU1AP, BAZ1A, PRKCSH, C14orf119, TM2D1, RTN2, SLC52A1, FBXL4, STAU1, TSPAN9, ANXA8L1, OPRL1, HSD17B8, RYR1, EIF2B3, ARFIP2, NOCT, DNMT3B,
DERL3, NUAK2, GNAI3, TXN, DPYSL2, TFAP4, COL5A1, PMS1, TNPO2, DENND11, ZNF250, CTNND2, RFC1, SLC22A23, DLL1, TOPORS, RHBDD2, EHD1, PYGL, RWDD1, ZNG1C, TM2D3, IRF2, SH3RF3, PPIH,
ZCCHC3, WTIP, TRIAP1, ADAMTS14, SIPA1, CDHR2, PLCXD2, ZNF350, TIMM10, SENP3-EIF4A1, CHMP4A, DNAAF11, SLC39A2, ZNRF1, ACSM4, SLMAP, PNMA8C, USP39, LPCAT3, XPO7, TRAP1, ANG, SNW1, KRT79, WTAP,
CNOT7, WNT7A, GRAMD1A, SNURF, PMPCA, KLHDC7A, DLG1, CRTC2, ETNK2, PRSS12, PIAS1, GRAMD4, COMTD1, MERTK, RND1, COPG2, MYO7A, NT5M, PUS7, SNAP23, GEN1, DNAL1, CCDC59, NKX1-2, NUTM1,
ZBTB26, DNHD1, TNKS2, DNAJB8, GNAO1, CCDC93, MAML3, PSMD11, ZNF217, ZAP70, TGIF2, DHRS9, FLRT3, SPINT2, NUP42, MYL6, SH2D4B, MEGF10, ARMH3, SNUPN, ZDHHC17, ARMC10, TOP3B, ATG9B, CCBE1,
MYBPC2, SFN, SLAIN1, ACOT8, DNAJC5B, DIPK1B, ANKRD31, PSORS1C1, GFI1B, VPS52, IGFBP1, PDPN, RIC1, HAUS2, MTCH2, ATAD5, CYLD, MYLK, SEPTIN8, PPP5D1P, NFE2L1, NUDT2, RFC2, FITM2, MRPL40,
ID3, RASGEF1C, DCK, ATP6AP1, SREK1, CLPX, INSIG2, GALR2, MUL1, LRRC34, SHMT2, SPTB, GINM1, GALNT3, MCM9, PRH1, SLC44A1, SGK1, KLHL3, SLC9D1, LY6G6F, WDR31, DGCR2, MTRNR2L1, LURAP1L,
APEX1, F7, MGLL, LRRC4C, SLC2A3, ARHGEF10, BST2, BOLA3, PDE4D, COL16A1, CACNA1I, RRAD, RD3, H2AZ1, FKRP, ZNF669, ANXA6, TNRC6C, SLC25A25, ITFG2, UCP2, LITAF, MYH10, LRR1, AKT1,
GBF1, PADI1, TXNRD1, DNM3, KRTAP3-1, PAAF1, CEMIP, ARHGDIB, KRT24, DDX60, RNF138, TYW1B, TMUB2, SLC38A2, SERPINA3, CNRIP1, RBM42, RNASE8, WBP2, RPL11, SAMD5, MORN4, SLC6A7, ATP5ME, SNX6,
CRLF3, NOXA1, DLX6, SLC25A28, SCAMP1, RAB5C, OAZ3, PARP8, SRP72, CATSPERG, TBC1D9B, MYO5B, PRPF39, CBL, FOSL2, GNL3L, IL1R2, EGFR, TRIM39, TAF5L, SLC6A2, ABI1, DENND3, SNAPC4, STYX,
ABLIM2, GTF3C2, PARVA, YBX3, TRIM56, EPN2, TAFA4, ATP6V1C2, MRPL24, PLA2G1B, GRAMD2A, SLC35G6, PITPNC1, CCL26, ATP5PF, NACC2, COX18, TMEM86A, SYNDIG1L, NSD3, MTFR2, TRGV5, SMAD2, UQCC1, SS18,
TCF7L1, WDR7, NEK2, EFNB2, MACF1, ARPC3, BLCAP, SLC2A13, KRI1, SMAD3, JADE3, HAUS5, PRAF2, CCDC39, PDCD7, PLEKHM2, C5orf34, CTNND1, SLC30A4, NEK1, POU3F1, CCDC157, GSK3B, RMP64, SMAD7,
FLRT2, ZC3H15, ARF6, ZNF236, C19orf47, STK10, KIRREL2, CDH16, NRBP2, GNB4, SPEF1, ZNF213, CCL18, ZDHHC1, COIL, PHF10, CSRNP2, SRRT, GLUL, TCEA2, UGDH, KIF26A, IRAG2, PRICKLE4, PSMD13,
NSMCE4A, ASS1, FASTK, FAM162A, CDK3, TJP3, PYM1, PSD, POGLUT3, ZNF737, CHTOP, FHL2, TMPRSS11E, FHDC1, SEMA4B, ZRANB2, MIER3, CCDC163, SSB, IL3RA, TMEM116, HMGA1, AQR, ACTR3C, DHRS1,
TMEM219, SLC43A2, ACVRL1, APOC3, LRRC8D, SNX18, PTK2B, ASXL2, CLN8, BLZF1, ACVR2A, KRT15, PLD5, FAM120B, MPP3, CROCC, ITGAM, APCDD1L, TTC7B, WDR35, IPO11, TEF, FAM162B, WWC1, DAO,
SSBP2, CABLES2, PLCL2, CELF4, CCNO, SH3KBP1, SLBP, RAB33B, MED11, SULT2A1, HSPB1, LSM14A, EIF1AY, UCN2, H2AC6, FUZ, RPH3A, ZNF558, COX15, KCNAB3, ZFP1, CTSL, RHOH, TIE1, TESC,
CHD8, C3orf62, PIM3, MTMR10, ADAD2, CFAP57, HSPA4L, CYSTM1, LRCH4, ZFPM1, MRPL50, METTL26, LTAP1, IGLV4-69, RNF144A, TIMM17A, ISG20, NF1, EML3, TMOD3, SLC10A3, EXT2, ISY1, BTBD19, SPIB,
SLCO4C1, MRFAP1, TERF1, FOXRED2, THRB, MAGIX, OTUD4, GLMP, PRR9, CRYBB1, WBP2NL, CD6, ALG14, MSLN, CCT4, CCAR2, SLC15A2, WIZ, MTFR1L, E2F4, NUDCD2, TTLL12, MTRF1L, E2F1, USP9X,
TUSC2, MRPS2, RBKS, PPIE, CCDC102B, CDCP2, IRF3, S100A5, ZNF444, ANKRD13B, TMEM238, RDX, PKLR, SLC2A2, SYNPO2L, IKZF5, TMEM67, CPSF3, HECA, SPPL2C, S100A3, GABARAPL1, PRPSAP1, PDZRN3, TJAP1,
EP400P1, PFKFB1, ZNF837, C4orf51, MAPK1IP1L, MCCC2, RNASEH2C, GLT8D1, SACK1F, CEACAM19, ZNF155, PISD, IL31RA, SPSB4, TENM3, CPT1A, GCNT2, FZD9, RND3, PLXNA2, DIAPH2, COLEC11, HSCB, YPEL3, HNRNPH3,
SETD4, ERAL1, MFN1, SMU1, GH2, RABGAP1L, EIF2D, FYB2, INO80C, OXSM, ZNF474, BRD7, MYO10, LURAP1, GP6, ELOA, NR0B2, TFAP2C, ATOH8, SDK2, CHL1, FSD1L, UBE2Q2, MINDY2, ZBTB37,
RRP12, VAMP3, DNAJC27, PITPNB, GOPC, PPP1CA, RAD52, RAD54L, RASSF7, DBX1, DNAJC24, HEATR3, SOX15, RNF26, C1orf167, DEPTOR, RNGTT, DCDC2, DHRS3, NIT2, SLC6A20, SRFBP1, CTXN1, C22orf23, NUDT21,
PARVB, CXorf58, AK9, LYSMD2, CCRL2, YBEY, CLSTN2, DDN, MORC4, NLRP14, HS3ST3B1, KIF23, GABRB3, TFF3, ZNF707, PDHB, MARVELD1, ACP5, LRGUK, ZBTB5, ZNF467, ITIH3, PARP11, NPM3, SACK1G,
OVOL3, NIPAL1, RRP7A, ZNF224, KIFC2, MYO1H, MRPS34, ARPC4-TTLL3, DOLK, TPK1, RXYLT1, AP3M2, ABAT, AZIN2, GAL3ST1, PNPLA1, DDX39A, UBE2O, TCTN2, TUBD1, MED19, ASNS, TMEM145, NAAA, MAN2A1,
ISLR, ATP11C, CPA1, ENG, CLIC1, RAB42, CTSA, SPATC1L, FECH, MED25, PALM, TSLIG3A, CHCT1, RXRA, NDC1, MAX, LAMB1, EBF1, CRTC1, MCCC1, GASK1A, YY1AP1, ZFP36L1, STRN3, SOX10,
CNOT6L, YTHDC1, RIPOR3, FUBP3, GPAT3, MT1F, TMEM183A, CCNF, PRR7, CDC25A, XRRA1, NDUFAF5, NDUFA3, DCUN1D5, ARSG, ITGB8, PALM3, MYL12A, NAPB, TDH, BRMS1L, DBT, BTBD9, ZNF408, IKBKE,
TRIM69, ZNF428, ENOPH1, PUDP, MPHOSPH6, JARID2, JUN, PELI1, SECISBP2, TPD52L1, ZNF439, MMRN2, SLN, JPH2, EXOC3, SLC61A1, BRSK1, TUBA1C, ZNF76, TOR4A, RHOF, NDUFB11, CCDC28A, PARP9, GAA,
POLR2K, TVP23A, SLC10A4, TNFAIP2, TRIM4, THOP1, PLPPR3, PTGES3, POLR2C, MT1B, KIF13A, MICALL2, HDAC7, ZNF441, INVS, COL9A3, RTN4RL2, OTOP2, HSPA13, ICAM1, TCTN3, VEZF1, SLC25A29, PAQR6, ABT1,
PLA2G3, PRKAA1, CASP10, METTL15, IDI2, ORC2, TALDO1, PUM3, PHOSPHO2, FARSA, SPATA2L, CAVIN3, ZNF784, SSC4D, VDAC3, ODAD3, MGAT3, DIRAS1, GCKR, CHRNB1, RNF7, PGGT1B, C1orf216, PASK, RAB2B,
HMX3, ARPC4, NTAQ1, SLC3A2, PHKG2, DENND4C, ASB16, DECR2, FIS1, CCL2, EGR3, CDKL2, HMGN3, NFIX, ANKRD40CL, PI4K2B, NPAT, TAOK3, NAP1L4, SLC26A7, PLXNA1, SLFN12, CUX1, PHYH, ZNF628,
KIF16B, FCGRT, ADAMTS6, TMCO4, PDLIM5, TEAD2, EXOC6, ERV3-1, NUP88, DHX15, LY6G6D, CFAP97, GLDN, GHRH, SSPOP, DUS4L, SLC66A3, DPPA2, ACOT2, MED10, SLC6A15, GARIN2, MAP1LC3A, RESF1, FRG1,
CREB3, COX7A2L, KRTAP1-5, ME1, IRF6, CEP85L, HGFAC, HS2ST1, RPS27, TTC23L, DCLRE1A, ATG2B, ATP6V1F, TNFSF9, MYNN, ANKRD36B, ANKRD1, ERP29, HTATSF1, FZD7, ATP1B1, MARCHF8, TRIM17, KANK3, H6PD,
ZSCAN25, RHPN1, SMCO1, SSH2, TGM1, ARHGEF5, VSTM2A, SLC39A6, JOSD2, OPN1SW, NECTIN4, ADRA1B, LHFPL2, VWA8, RPS10, TRIM14, KRT14, FAM111A, SPHK1, ZNF626, ARFGEF2, FXR2, DDX50, ITPKC, HSPA1A,
ACCS, HEY1, CISH, SLC26A8, EXOC3L2, NAE1, GPLD1, MRPL1, TNNI3, SEPTIN3, PLA2G4C, MOB3C, TLK1, LAYN, PGAP4, LIN28A, RELA, POLR2B, PAICS, MTHFD2, SUZ12, WBP4, MEST, SOWAHC, ATG12,
TRGV9, DCAKD, ALKBH5, CTNNBL1, ZBTB38, EFTUD2, DROSHA, FGF9, SOCS6, MTHFS, ANO8, KLF1, DNPH1, GRAMD2B, NVL, CSF2RA, MRPL19, PSTPIP2, SRRD, PRKAR1A, ZMYM5, PVALEF, RPL21, EPS15, ZC3HC1,
FOXA1, CALM3, FAM204A, PWWP2B, ADD2, PPP2R3A, SERPINB5, CMSS1, KCNC3, IGLL5, THOC1, ETV7, SBF1, FBXL12, RXFP4, CREBBP, HSP90AA1, CTSW, EDA, ZNF653, ZNF460, RAP1GDS1, TARS2, KRT1, SLC45A4,
CEACAM5, GALNT12, CPXM1, CHCHD5, LBHD1, NDUFS7, AGPS, SYT4, SCN1A, RPGR, FAM222A, DAG1, CAVIN1, ZNF354A, FUCA2, DSN1, COX7C, RAP2C, SLC44A4, SYNGR2, ITGB1, AHSG, ATF6, POLH, CPLX4,
JAGN1, LOC102723971, MMS19, ISCA1, ABHD14A-ACY1, PRCD, SLC16A5, GCC2, POLR3K, MSRB1, ETV3, LTBP3, RAB26, PNMA8A, HYAL3, EVI5L, FBXW11, RPS6KC1, OGFR, MIPOL1, STEAP1, LRRC1, SLAMF7, N4BP2, COX17,
SRRM3, GNB5, ELAVL4, SPATA12, LNP1, SCAF11, APOB, UTP3, GTF2H3, ZNHIT1, ASMTL, PIK3CA, SYSRN, LIX1, GFRA1, TREM1, MAZ, LRRIQ1, ARHGAP26, FOS, OVCA2, MAP4K5, C2orf76, MRPL13, ATG101,
ZNF433, ADAM22, TSPAN19, FGD3, AKIP1, PPP1R15A, ASCC1, LNX1, ZNHIT6, DDX46, FCER2, CCDC88C, EIF1B, CHST14, ADAT3, RPL26L1, SERPINA11, MPZL3, IL18R1, CHODL, SEC23IP, DYNC2I1, RPS2, WDR75, ING5,
NEURL3, DHDH, IZUMO1R, NLK, SEMA6C, ZNF497, KIF1C, ARL2, ILF2, TMEM266, EN1, GUF1, EPG5, SPR, SLC39A3, RHOT1, INSIG1, SPRED3, DBF4, RTN4, ABCF2, ZNF566, TNFSF13, LTO1, NUP153,
SNRPC, PGAP2, CACUL1, OLFM1, SLC25A17, NINL, LYPLA1, PLEKHA4, PKD2, FJX1, MATCAP1, GABARAP, ZFHX4, DHDDS, PATZ1, PLEKHG2, TMEM97, NPTN, SLC10A7, ENO3, UNK, TMEM74B, ARHGEF37, ZNF527, ELAC2,
KDM1A, C14orf132, MYO18B, AUNIP, SCGB2B2, CFP, FAM120AOS, RHBDF2, SPOP, DUT, SBK2, SRPK1, SETD1A, BTBD7, SHISAL2A, TLR9, HDAC5, PTGR3, RPL24, TERF2IP, CFAP263, TBC1D8B, TRPM4, MYL11, ALG3,
MYRF, POLR1A, DNM1L, TYW5, CACNA1S, ZNF227, CREG1, SOX6, PLAGL1, TESPA1, FBXO33, BARX2, SRI, TMEM212, ZC3H12D, UBAC1, PCDHB16, AARS1, RRAGB, LOC114841037, SLC25A30, WDR62, C16orf46, POLE4, FOXG1,
SETX, LINGO1, DPYSL4, TOB2, SCO1, SNX19, MDGA1, MFN2, TRIM9, SRGAP2, RGS20, ZNF34, PDCL3, INTS9, ACTN2, ZNF385A, HOXB6, NARS1, ZDHHC14, GGA3, ZC3H14, FYN, IFT74, KDM5C, YWHAB,
SF3A1, SMIM5, ULK1, RIMKLA, IFT43, NOP9, SYTL2, TOX4, TENT2, SMIM20, PRMT1, CCDC127, THBD, FAAH, PTPRN2, TFEB, PDE6D, ZNF366, EVI5, ANKRD12, ADAMTSL1, SH3GL1, DUSP1, GRN, TM9SF3,
SNX8, ISOC1, GCLM, SLC22A13, SNAPC3, CASP9, PDXP, BLOC1S4, IGF2R, MTIF2, SMG6, DHX9, TNK1, ZNRF3, CDKL3, ZNF585A, ZSCAN32, CHRNB2, PUSL1, DCLK2, ANKRD18B, PNRC1, NDUFA10, EAF1, ERBIN,
CZIB, CRYZ, PFKFB2, NKG7, CPE, DIP2C-AS1, CLDND2, ZBTB47, RNF114, SCYL3, USP22, GUCA2A, NFATC2IP, KCNE4, IFT25, SCARB1, PARP15, PGLS, MMP28, OTOP3, USP45, CD80, CLTCL1, SNX15, BMP8A,
HACL1, MINDY4, RIMS3, FAM171A2, AP1G1, ZMYM1, ZNF274, DNAJC10, ANKZF1, SLC16A7, SLC16A3, MFAP3L, TNFRSF1B, CCDC181, C1orf54, NR2F2, NT5C1A, AHCYL2, CNBP, PFKP, FANCE, CDIPT, SERPING1, MAD2L2, ACTR1B,
KLK15, CCT3, PMFBP1, SLC31A1, TMEM115, CCDC24, TUBB6, ADNP, LYRM9, KCTD21, GPR176, NAT10, ENOX2, DCDC2B, ARL4A, FGF14, ZDHHC24, PAFAH1B1, LPP, TMEM120A, GGCX, RBM44, OTUB2, ZFP2, CHCHD6,
CSTF2T, SAMD15, HLA-DMA, HOOK3, RASSF4, CAPN1, SERINC2, ITPRIP, ZNF766, MFSD8, ZNF254, PINLYP, LOXHD1, ERI2, PPP4R2, NANOS1, IL4, GPX2, CCND1, NREP, GUK1, TPM2, KLF3, MIEN1, RANBP9,
LRRC8E, RNASE7, KLHL20, APLF, RNF168, MBLAC1, FIG4, RNF223, POM121C, PAXBP1, C2orf42, ADM2, LSM7, SMNDC1, KDM4B, PPP1CC, PLCXD3, DRC11L, HOXA5, ARF4, KCNE2, ARID3C, PTPRU, DEPDC4, RASEF,
INTS12, TBC1D29P, PRR16, ACOT9, RBBP4, IL17RD, ELN, PIK3C2A, MAK16, FAM216A, OTUD6B, LGR5, TRMT11, RPS17, SCML2, RGS6, ZNF235, MCM7, TXNDC9, SPATS2L, IGF2BP1, HEBP1, STARD3NL, WASHC3, WDR87,
RPL35A, NFE2, GPBP1, SYCP2L, ZNF572, RHOBTB1, TIMM10B, NELFB, P4HTM, MARS1, TXLNA, P2RX4, SLC30A10, ZCWPW2, AREG, RPL38, DNAJC12, SCP2, NYAP2, INAFM1, ABCC5, ZBED5, CNOT3, ZNF808, IFIT1,
C19orf12, RCOR1, CGNL1, ZNF584, CAPN11, PLEKHG6, MB21D2, GPSM1, CLMB, ERC1, LRIF1, RPS11, MSH2, TSPYL2, SEC24D, PYGB, CTTN, FEM1A, ZNF142, TBL2, AK4, ZFAND5, MCHR1, TARS1, PCBD2,
ATP1A3, URI1, DNAJC16, TMED7, ZNF662, H2BC9, STOX1, PDS5B, PLPP1, TOR2A, KCNJ2, CKLF-CMTM1, XIAP, SRPX2, SHISA6, C2CD5, ZFP91, RPS21, KLHL32, CAMK2N2, GRSF1, ERCC6L2, CAMK1, COX11, CNST,
KRTAP2-4, SMYD2, KMT5A, PTGDR2, TRPM6, CCDC136, LRRC73, YWHAE, BLMH, TMEM9B, KLC2, ACBD5, PPP1R13B, ZNF841, CA1, SLC15A3, TMEM200B, UBFD1, CCDC150, PCK2, LARP4B, SPMIP3, ARHGAP17, TRGV8, CARF,
ZNF7, NTRK3, CDK12, METTL25B, PHPT1, NOC3L, LRG1, FBXO5, NECTIN2, DRGX, C8orf33, EHBP1L1, DENND5A, OR13J1, SMC6, ARG2, SLC5A11, L1CAM, PBX1, ETNK1, SUGCT, PTH2, NDUFS5, DDX3X, RC3H2,
PSMC3IP, HIPK3, AGAP1, TEX12, PSD2, LAPTM4B, R3HDM2, NASP, MCUB, AIG1, SAMTOR, AIM2, MPDU1, LCE1E, CXXC1, SMPDL3A, GM2A, SLC29A1, UBE2D1, RBFA, KDM1B, LAMTOR4, NEK7, DNAJC22, ATF5,
DTX3, FPR2, ATAD3B, ZNF492, IL21R, PIGH, PHF11, DOHH, TENT4A, PABIR2, NRXN3, GRIN1, LHX4, STXBP1, SH3GLB1, COA4, PTPRH, CHCHD10, SON, NFIA, EXO1, FCRLA, KNL1, TSLIG3B, HOXC10,
THOC5, FXR1, RDH12, DHFR2, KCNE3, MAT2A, LSM6, CWC27, CHD7, CHEK1, RRM2, CELSR3, KLHL7, ARHGEF10L, ZNF418, DEFA6, TMEM41B, SHOC1, THEM6, SLC1A7, PPP1R8, BRD9, SAP130, SH3GL2, WSB1,
KCND1, NOL10, HK3, NRAS, NBPF1, LSM14B, LENG1, PDCD10, PEDS1-UBE2V1, ADCY7, SUSD3, CDH1, PPP1R2, CMTM8, TMEFF1, TMEM164, BCCIP, EMD, DHRS12, ITGB7, MEAF6, SPIRE2, MLKL, TOMM40, CTDNEP1,
FBXO38, VRK1, MIGA2, RNF169, TOMM20L, KRT36, PDCD11, BIRC5, DTL, COPS8, LGALS4, STAC, DIP2A, MLLT10, GIGYF1, EXT1, FBXO36, LANCL2, ATXN7L2, SLC25A12, HOMER2, ARHGAP45, KLHL38, BCAP31, HACE1,
FAM219A, RBMS3, ARGLU1, LDLRAP1, STX11, REC8, RFC3, DCTN4, GDAP2, VILL, LCP1, KRTAP19-1, SMURF1, DNAJA4, ERF, TMEM105, MPV17, PEF1, NLRP10, ZMYND10, COMMD6, RBP3, TBKBP1, FOXL2, CCDC86,
CD82, STK36, SRSF8, KDM6B, FAM110A, PDCD1, IL36G, PPP1R16A, TLN1, TBC1D22B, GIT2, PEBP1, PDCD4, CTSK, SLC25A14, CEP192, CCNK, SLC25A3, AP2S1, ATP6V1B2, MRPS31, BCAM, SPINK6, COL5A2, DIAPH1,
FFAR2, MTMR8, CHRM5, HYLS1, HDDC3, RAB1A, INPP5B, FANCD2, CD46, MC3R, TENT5C, PRR22, ERGIC1, APOL3, ALYREF, ZNF285, ATP6V0A1, NUB1, FCHO2, ANXA13, ARLN, AP1B1, UBE3B, CLEC3B, NEXN,
EPN3, BTN3A1, CRISPLD1, PHGDH, TBC1D30, SKIDA1, SAFB, SNX10, TMEM18, KCTD8, CSTPP1, GAREM1, EYA2, RRS1, SLC11A1, ATOSB, TMEM184C, RAB3GAP2, GIP, KCNK2, CCNDBP1, LIG1, PSMD8, GALM, COPB2,
FOXJ3, CEP170B, PSMA6, ATP8B1, DNAJC4, SHE, TIPRL, RPSA, PSMA7, TTC5, NUP107, CUL3, BEST2, MYOZ3, GALNS, SCG2, ZSCAN23, PTPDC1, FRA10AC1, MANF, ZHX1-C8orf76, ERVK3-1, MIA, RUFY2, ZNF557,
TMEM87B, ENTPD6, RAB44, TMPRSS13, SYT6, TMEM256, SMC3, SYNRG, ITGAL, DNASE1, FUT1, ENKD1, CTCF, SPATA31H1, GDF15, DLL4, OLA1, TMEM52B, DCBLD1, TCF7L2, MAT2B, CCDC38, POLR1H, QPCT, HEXA,
DOCK4, NOD2, KARS1, CFL1, TGFB1, KLRK1, MIB2, RAB14, NHSL1, KDSR, FLVCR1, FANCA, C6orf120, CUL7, APOLD1, DVL3, CHAF1A, UBE2E3, CIROZ, STX2, PANK1, AHNAK2, SLTM, ABCC3, DLC1,
TLL2, IL15RA, GLIS3, OTUD7B, IL23A, PKN1, USP13, TNS3, JPT1, KAT2A, UFL1, GALK1, TMEM235, USP35, KRR1, LILRB4, ATP8B2, TMEM47, PSME3IP1, WDR4, WBP1, MPPE1, XPO4, MAGT1, SEMA3A,
TLCD2, HSPA4, SLC19A2, ZFP57, SYDE2, CAND1, MSL2, HAL, GIT1, KLK5, TUBA1A, TMEM168, ZNF197, ZBTB42, WWP1, HIGD2B, MS4A3, TRAPPC3, PTGFRN, BTG4, CTDSP1, THRAP3, FCMR, TIMM13, CIAO2A,
HNRNPUL1, ACSF3, RPS16, MAP3K6, SLC7A6OS, SLC25A45, GATAD2B, DNAH2, RHBDF1, SPPL2A, ZNF160, PCDH9, SECTM1, EMC9, SLC6A4, PARVG, NAALAD2, PIWIL3, PEPD, PNISR, CD276, ELMOD3, ZFR, TPBG, PECR,
SLPI, ABCD3, SLC26A11, TFR2, PLEK2, SCAMP5, SAT1, MXD3, SPAG8, TTC6, TRIT1, KAT8, PPIL3, SRGN, CAND2, TTC34, ZNF831, GJA1, DCAF1, CIMIP4, GIPR, VPS8, KCP, SLC22A17, ARL14,
ZGPAT, NACAD, H3C15, BBLN, SEC31A, ZNF423, CPNE1, ATP5MC3, EPDR1, VKORC1L1, AMIGO3, CTSF, MAPK1, TLE6, ZNF790, DSCAML1, RNPC3, CASP4, AGBL3, ZSCAN31, BOC, SLX4IP, ZNF547, NQO1, KHDC1,
DUSP9, RUNX3, MFF, HSPA5, SETD9, MAP3K14, H3-4, URGCP, LPAR6, CCDC85A, CXCL2, ANKRD63, TNFSF12, SYS1-DBNDD2, MARK3, ELF1, COG4, HDIP1, PAIP2B, KRTAP2-1, PCBP3, CTSV, EEF1AKMT1, ZDHHC7, CES1,
GRIA2, ZNF830, ZNF175, PHF6, SEC14L1, PLEKHF2, UBLCP1, POLR3GL, EMX1, MRPS12, BCR, LOC112694756, CENPP, KLC3, YEATS2, HOXA11, SLC35E4, RHOV, CYB561D1, PNPLA3, TSG101, ME2, ASCL2, PPID, PLAAT3,
IPPK, VPS4B, SSMEM1, HSD3B7, PXDC1, CYSRT1, B4GAT1, GLRA1, CCDC6, BUD23, GTPBP8, MIDEAS, EDARADD, C1QTNF2, RAD21, CD53, WDR47, ALOXE3, TLR5, MTAP, CTIF, ALG10, UEVLD, ITCH, CRIPAK,
UPK1B, AIP, API5, TTC17, PDS5A, PIWIL4, SNRPA1, LCN2, INO80B-WBP1, GPR137, RHEB, PGBD2, CSPP1, C1R, CDKN2C, ITGB3, FXYD6, MYPOP, CENPF, HAPLN3, SIK2, YWHAH, MAGED1, ANKRD35, TDP1,
ZBTB24, DDX39B, RPL28, TSPAN12, PPY, TULP1, SYNJ1, ATOX1, SKA2, PLD2, TOGARAM1, IRF7, SYCP2, FAM161B, SS18L2, OLFML2B, RAB3IP, ODAD4, ID2, COQ2, IL24, RFT1, PRKRA, TRPV4, TRAPPC13,
CCNJL, PLA2G4D, CAMTA2, LAG3, BEGAIN, CGB2, SMARCC1, LRFN3, APOBR, ZDHHC20, ODAM, HLA-DPB1, HUWE1, PIN1, PPP6C, MAP2, MTA1, PUS10, DENND4B, LOC730098, CFAP144, TAP1, ZBTB44, RAD18, BSCL2,
KLK1, OXSR1, CLCN5, EHBP1, EPOR, DAW1, SPPL3, BMPR1A, TRIM58, KIF3B, SPACA6, S100A12, KATNIP, PPTC7, VPS36, LACC1, MYEF2, CYREN, MYO15B, ABR, ABCA13, MTHFD1L, KHDRBS3, CYP26A1, CEP15,
TTC14, ZNF875, CHIT1, MVB12B, SDHB, MAB21L4, HYPK, NFKBIZ, RIN2, P2RY2, TYRO3, PTCD3, CDK7, FKBP15, ADRA2C, CD300A, ATG9A, NTN4, GPKOW, FZD6, FXYD7, FBLIM1, UNC119B, IL17RC, SRGAP1,
RPTOR, NOA1, SC5D, PYGO2, NOL3, TIPE2, GRAP2, METRN, CDK2AP1, DPH6, TCF25, BOP1, ANKRD42, EMC3, SESTD1, HIBCH, ZIC2, APPL1, TMEM126B, CFAP95, FNTA, PTRH2, KDM2B, MSH5, TNS2,
DDX20, MED14, NAGLU, MAPK10, TNR, CLSTN3, CENPC, OPN3, NTHL1, TMEM185B, OMG, DCTPP1, IL15, EIF4A1, MSRB3, ESCO2, APOA5, PTGES3L, PELI3, RPRD2, BEND6, ESD, RNASE4, DXO, MED1,
RHBDD3, IL34, FGFRL1, CHCHD4, CYTIP, AP4M1, H1-10, PRKCA, CISD1, CRELD2, MYO5C, SS18L1, MORN5, GMNN, NDUFC2-KCTD14, ATP13A1, SPAG1, AQP6, TNF, CPA4, BATF2, SFT2D2, HERPUD1, NDUFAF2, ATP5PB,
CSAD, NRP1, TXNDC12, CNOT11, PHOSPHO1, TEX11, CDC73, TMEM154, S100A14, IQCF3, GSTCD, MED13, BRD4, FNDC8, N4BP2L1, BRINP3, MTNAP1, STKLD1, SUFU, TRAV8-6, RASD2, IDH3B, KRABD5, SUGT1, FAM120A,
CD226, ABCE1, CSTA, EIF2S3, SCN3B, VCF2, IRF9, GADD45B, PRR29, APAF1, DOCK10, AGA, CEP95, ZNF75A, FABP5, BMP2, PROSER1, PATL2, RPS10-NUDT3, ZC3H12C, STK32B, IL36RN, NUF2, GPN2, E2F2,
CENPN, ELK3, ATG10, CXCR4, HES1, LENEP, NUP85, RTN4IP1, C6orf136, MAFF, IFNGR1, ZNF512B, PHTF1, UBL4A, THRSP, NOP2, ITSN1, ATP6V1E2, IGFBP4, GPT2, ZC3H6, FOXO6, FAM53A, SYNPR, NKAP,
ABCC1, LHFPL5, HTR2B, TOE1, UPK2, C9orf40, B4GALT7, ENHO, FASTKD1, CFL2, RPL36A-HNRNPH2, GPRC5D, BCL7A, ERO1B, NKIRAS2, FLOT1, DZIP1L, NAIF1, ZNF284, PEX39, SNX25, SLC25A46, NCF2, PDLIM1, FOXL2NB,
DNAAF5, POM121, EFCAB8, ZNF677, METRNL, H2AC14, COPB1, ALPK1, SMAD6, ATXN2L, UBXN2B, RB1, MPC2, METAP1, LAMA5, MYH14, MALT1, TNFRSF11A, DUSP11, LAMC3, MARK2, TMEM255B, TMEM62, AGPAT5, TAF15,
EVC, ACTBL2, USP12, MYBPC1, TRIM62, PPP2R1A, ZNF317, CILK1, USP37, CAPN2, ATPAF2, ANAPC10, MYCL, SMIM14, MPV17L, CDC42EP5, ITGA2B, DCXR, ACSL6, ZNF470, CNOT6, MYBPC3, TRMO, CHAT, EPS8L2,
CES5A, KCNE5, ZNF35, RSL1D1, GAR1, CFAP92, ZNF625, BRD3, ZNF283, PCMTD2, HSPB2, RGS9BP, WFIKKN1, CLASRP, KDELR3, CCAR1, CHRNA9, CIRBP, RFC5, TFG, PPP3CC, IFT122, POFUT4, DRC9, GABARAPL2,
LAMC1, SLC60A2, RAF1, WDR73, KIF17, WDR45, BBOF1, CECR2, BMPR2, DDI2, CAVIN2, ATP11B, SLC7A1, EOLA2, TENT5A, DRC12, DCTD, GOLGA2, YTHDF3, ENGASE, EPCAM, DCAF5, FOXO3, VWA3B, SLF1,
AKR1B15, PGK1, VTN, IDUA, HNRNPAB, RAP1GAP, PCNA, GLTP, DNAAF9, LIPG, SORCS2, ONECUT3, TSPYL1, ATP5PD, TTC24, DCAF10, NPRL3, MRPL30, MAGEH1, APBA1, PFKFB3, LAX1, EBAG9, GPAT4, TRAPPC5,
ALDH6A1, TMEM170B, CLNS1A, PPARGC1B, SHLD1, MDH2, BMS1, FKBP3, TPP2, NSUN7, CA10, ARF1, ABITRAM, ZFP69B, MNT, ATP2A3, ZBED4, TWSG1, ARHGEF15, HSD17B4, LRRC61, DIABLO, STRA6, PEX26, FBL,
HDLBP, MKRN1, RBM22, CYP1A1, AJM1, KRTAP4-8, ADGRF2P, MAMDC2, DOK4, SCARF1, FGFBP1, IGF1, CEACAM16, CREG2, WDTC1, PDCL, RAET1G, PTGR2, CYP39A1, NAA50, SHLD3, TST, E2F7, SLC35E1, SLC37A2,
PRDX3, CFH, S100A13, SLC26A6, UBE4A, PIH1D1, DAP3, RTL8C, RFK, PRKAG2, PCYOX1L, SLC35H1, CTR9, LIPN, ZBTB20, ADGRB1, ARHGAP23, MORC2, QRICH1, RBBP6, PRR18, PKIA, TNPO3, ZNF215, PAK1,
LRTOMT, EGLN3, ZNF675, DUSP21, GLUD2, PGLYRP1, CHLSN, RXFP1, PLEKHM3, RAB28, SUOX, VAPB, B4GALT5, NECAP2, IDS, MMP19, PPP2R5B, APOL6, PCCA, GET3, CHCHD1, ANAPC13, HTRA2, TTLL10, SNX2,
ARMC12, HAUS1, TMEM221, ARL16, TMC7, TMEM237, CHD6, PPP4R4, PRDM4, EFEMP2, CRYBA4, UBE3D, SYP, UNC93B1, DNAH7, GRK2, ZFAND2A, BMI1, DHPS, PRR5-ARHGAP8, CCDC159, SESN3, TRAF2, NPAS1, UVSSA,
CIT, NEB, BACH2, TGFBRAP1, GOLGB1, ADAT2, IFI6, LRRCC1, SH2D5, MAPK13, OLFML3, KLHL2, DRC11, RFXANK, TUBGCP3, TCP11L2, RBL2, TNFAIP1, C1orf74, EVL, PCNT, BICRAL, MYT1, APLN, KRAS,
ADPRM, CDH8, AARS2, TKT, TMEM40, FAM110B, CD8A, COL12A1, EXOSC7, COMMD10, CMTR2, CREB1, PEX10, U2AF2, AVEN, LGMN, LRRC28, CASKIN1, MRGPRF, FRAT2, GALNT18, ZNF300, NPAS2, AP4B1, SELENOT,
PDE3B, PTHLH, TCN2, GRB10, IPCEF1, COL23A1, NECAB2, TUBA4A, BBX, CEP112, ADAM32, PXDN, UCHL3, CCNH, SNCB, SLC71A1, IGFL4, LZTFL1, EXOSC3, BAIAP3, FAM133B, ATP10A, GABRE, WDR59, CLDN1,
MESD, SNN, RPRM, DDR2, AUP1, MAPK8, BTG2, FGFBP3, LINC03040, RPS6KB1, PRKACA, SLITRK5, SLC52A3, GTF2E2, EPS8L1, POLR2A, NDUFA7, ANKRD52, AGPAT4, PPIC, PARD3, F2RL2, CHAF1B, ENO4, ZNF671,
POC1B-GALNT4, TMEM87A, ATR, PLCD3, TAFAZZIN, ZNF605, EP400, TBX1, CCDC180, KATNAL1, MCM4, QPCTL, ZNF780A, NAGS, PTPRK, CSNK1E, ARRDC4, SPECC1, SCN4A, ANXA2R, PPFIBP2, NIBAN2, SLC25A20, ZNF121, TRIM26,
C6orf132, BRD3OS, CNOT4, LEMD3, MTNR1A, TBC1D15, SASS6, PAIP2, SPRED2, ZCCHC10, MOV10, PLD4, PRTFDC1, ATP6AP2, LRRC74B, MYO1B, MAP2K5, HRC, TBC1D5, SRP14, RRAS2, MKNK1, PCED1B, PHAF1, NELFCD,
ITIH4, TYW3, BRMS1, SFT2D3, ZFYVE19, TRAIP, COMMD8, ESR2, CARD9, FAM43A, HDHD2, EGR1, RNF139, RPL27, SNX30, TNKS, HUS1, MMAB, PARP2, GEMIN8, PSPH, FASTKD3, CTBS, GFER, UCHL1,
KHSRP, IMMT, GLS2, CARD14, LCE3E, CAPN14, CHSY1, CSTF2, TPRG1L, ABCC10, ECM1, COQ3, TANK, TAX1BP1, UNC5B, TRAF1, TRGV1, PTMA, VTCN1, PPIP5K2, CTNNB1, CMPK2, PHC3, RYBP, ACY1
